pharyngeal system development
Gallus gallus, Gene Ontology annotations

The process whose specific outcome is the progression of the pharyngeal system over time, from its formation to the mature structure. The pharyngeal system is a transient embryonic complex that is specific to vertebrates. It comprises the pharyngeal arches, bulges of tissues of mesoderm and neural crest derivation through which pass nerves and pharyngeal arch arteries. The arches are separated internally by pharyngeal pouches, evaginations of foregut endoderm, and externally by pharyngeal clefts, invaginations of surface ectoderm. The development of the system ends when the structure it contributes to are forming: the thymus, thyroid, parathyroids, maxilla, mandible, aortic arch, cardiac outflow tract, external and middle ear.

Identifier: GO:0060037
Parent terms: is a system development; is a animal gross anatomical part developmental process; part of chordate embryonic development
Child terms with annotated genes: pharyngeal arch artery morphogenesis (6)
Aspect: biological process
Evidence codes: IEA electronic annotation; ISA sequence alignment; ISS sequence or structural similarity

Genes annotated directly (2):
- ATVR1 (serine/threonine-protein kinase receptor): involved in, ISA PMID:10885742
- GATA3 (GATA binding protein 3): involved in, ISS; IEA

Genes annotated directly: involved in, IEA (9):
ISL1 TBX2 PTCH1 BMP7 RIPPLY3 BMP5 SIX5 NKX3-1 PLXNA2

Further genes annotated to more specific terms (6):
NOG HES1 BMPR2 TGFB2 BMPR1A BMP4
